Organism: Mus musculus (genes given as human orthologs)
Source: Harmonizome dataset Allen Brain Atlas Adult Mouse Brain Tissue Gene Expression Profiles
Set type: tissue
Association: gene-tissue associations by differential expression of gene across tissues
Measurement: gene expression by in situ hybridization

High expression (1421):
MAP3K12, NPBWR1, PAM, GGNBP2, TP53I11, NR2C2AP, CIP2A, DACH2, ARID5B, NAXE, S1PR4, LYSET, MADD, HSPA4, MCM9, OSGIN2, WNK2, BBLN, BCOR, FAAP24, CDC27, TPD52L2, NOP2, CDKN1A, TAS2R16,
APP, ARFGEF3, ABCB7, UBA3, ABHD14A, LCA5L, BMPR1B, UBE2M, AKAP11, B4GALT6, XAB2, LARGE1, ARNT2, DDX19A, GML, RBCK1, RLF, SYT1, MERTK, ZNF281, SBNO1, UPF3A, LMTK2, RALBP1, OLFM1,
RASSF3, KLHL41, MCM3AP, TPR, CACNG2, NMD3, LTB, PDXP, DMTN, GOLGA7B, DNAJC6, DOHH, PGBDF, PPP1R37, RHOB, TMEM45A, YME1L1, FLVCR1, SH3GLB2, CCNT1, FHIT, PACSIN1, ERO1A, ZBTB45, HABP2,
DHH, CUL9, NEIL3, FBXW11, HIVEP3, ZDHHC8, CENPC, FGF9, CHCHD5, COQ9, RPF2, DNAJB5, TSGA10IP, MLPH, SPRED1, DUSP6, CLP1, ADAD1, SEMA6B, CRPPA, RAB17, MAGEH1, CILK1, RGS4, SGSM1,
HDX, CKMT2, EXOC1, SLC35D4, DACT2, DCLRE1B, CPEB2, SRSF11, MRPL55, SESN2, BIRC7, CSTF1, RNF146, C11orf68, EIF4EBP1, NARS2, FZD9, ABL1, IMMP2L, RTF1, RANBP9, NOC4L, WDR62, CDC42SE2, DMRT2,
DCTN6, NDUFAF3, F2RL1, MAN1A2, ANK3, IRF2BPL, HPS6, NR4A1, PLXNA2, ARNT, SAFB, RNF214, IL13, CORT, ADRB1, CBR3, ERCC6L2, DLG1, FZD1, TPI1, LTK, BRWD3, EXOSC10, PER3, C5orf34,
DUSP3, DNASE1L2, GAPVD1, IFFO2, CUX2, CLIC1, ACER1, VPS51, CAMP, CSNK2A1, ULBP1, WNT9A, PAK6, ENC1, KRT1, RTP4, CDK10, FXR1, ODR4, ZNF771, SKAP2, MTPN, NCKAP1L, FOXO3, METTL25B,
GGA1, SP6, IGFN1, CTC1, SDCCAG8, RC3H1, RAPGEF1, ATG4B, BMP1, TSPAN5, LIPN, RAD51, LDHA, ZFP37, PER1, EGR2, RANBP3, RBM28, LGALSL, PPM1H, YKT6, RABEPK, VGLL3, PTPN23, PPFIA3,
KBTBD4, NCBP1, COA8, CLDN23, SMG7, SPRYD7, IGFBP6, TMEM167B, CDK11A, AGPAT4, GIT1, DMXL2, IL17RA, ARHGAP32, CHTF8, NME7, STEEP1, ST3GAL5, WNT10A, DYM, EGLN1, SETD2, RAPH1, PDSS1, DEPDC1,
GBA2, ITPRID1, DHPS, SRCAP, PRR3, PTK2, POLDIP2, RARS2, CDCA8, HAUS3, HYKK, RAB3GAP1, GADD45B, EID2, PITX1, FAM124A, DTX4, URB1, CNPPD1, TRA2A, ASIC2, CDK9, HPGDS, CLDN14, OSGEP,
CCDC14, PLEKHA4, GABRR1, HUWE1, ZFYVE1, JDP2, DNAJC8, MBOAT2, PCDHB15, SMTNL1, IRGQ, PSMB3, LIPG, SFXN3, WDR26, VTI1A, PCSK7, DENND1C, FBXO43, ERF, POU3F2, BSN, CLIP1, SEMA3G, CRYBB1,
ZNF23, TREML2, ADRM1, TOE1, SUSD4, MINPP1, HTATIP2, KRT79, CHRM1, TG, ARHGDIB, CDK15, MXD1, DENND4A, HTRA2, HOXC12, MLIP, FAM78A, CRY2, STARD8, SMG9, RDM1, ANKRD12, EIF1AD, MAP6,
CHRM3, EFCAB6, DDX18, LINGO2, CDH19, CHMP4C, FBXL14, GAL3ST1, RBSN, FAM171A1, IRX6, MPHOSPH6, RBP2, FBXO41, SINHCAF, MET, EIF2AK2, ZNF76, GTPBP2, RNF113A, TMEM138, MTFR1L, GIPC1, FAM228A, CAPZB,
JSRP1, PDCD1LG2, EMILIN1, NFKBIB, TTLL11, RHBDL3, FILIP1, OPN1SW, CLBA1, APBB3, GNB5, U2AF2, FRMD6, DCLRE1A, TENT4A, CLEC4F, CAPN5, CAMTA2, NMI, EIF4E, POLR3G, ARID5A, USP19, OBP2B, PAF1,
SNX14, PRICKLE2, ZNF416, RPL5, LMBRD2, TMEM132D, LAT, DBN1, YTHDF1, FOSB, MRAS, RASGEF1B, FGA, SLITRK5, MEGF8, SLC1A2, CD14, MTMR3, MYLK3, MRPL53, POLR2H, MAPK4, ZNF22, ADAP1, IGFBPL1,
MRPL51, BTBD10, POP1, CELA2A, UTP25, GNRHR, SUGP2, OR52H1, CYP4F2, C3orf70, POR, EPS8L2, HTR3A, PREX1, AGXT, TMEM263, SNAP29, CDCA3, TECPR2, CER1, KIF2C, ARAF, CCDC18, PIK3R1, SGSM2,
TOMM40, RPAP3, ARL6IP5, RAD54L2, CGGBP1, NVL, POMGNT1, NMRK2, FNDC7, RIC1, FST, ELK4, TGM4, IWS1, CALB1, R3HDM2, ZC3H10, ELFN2, SPACA3, H2BC17, INTS7, ZNF148, MANSC4, NADK, CCDC71L,
CNTF, CTSF, NIPA2, TBP, KIF21B, CDC14B, ATAD1, ATP6AP1, HEATR5A, DYNC1H1, BRF2, DCC, TRUB2, CTU1, GIMAP6, PCDHB4, ANTXR2, DNASE1L1, COX20, MTARC2, ORC6, APBB1, TBPL1, PCDHA12, ZNF91,
PAPOLG, TMEM164, LTV1, RIPPLY3, SLC27A5, IGFBP4, CLEC10A, CARS1, MS4A7, HSF1, CYP26B1, BLVRB, METTL6, TMEM52B, FBXO11, VPS37D, KIF27, MAPK11, AFDN, GNAZ, RBM7, PIGA, ASIC4, CLEC18B, TIE1,
FZD3, PROCR, CBY1, NAT14, FSTL4, SH3PXD2A, CCDC9, ANGPTL1, LANCL1, DNAJC10, TCF4, GPA33, CDK6, NSL1, SLC26A9, COG4, UBL4A, STX1A, RBBP4, FKBP1A, FBXL9P, KIAA0513, SCAMP2, UBA1, RAB6A,
MAGI2, ZC3H3, C2orf80, PCK1, P3H4, VIP, CDK5R1, SERBP1, SRGAP3, BRSK1, PLPP2, TMPRSS11E, TOMM22, C1orf210, PGCKA1, FHOD3, EGR3, KRT77, RGMB, FBXO22, TNR, SAG, MYRIP, MRPL36, ZNF282,
NCDN, KATNAL1, LIN7A, CNEP1R1, THNSL2, LSM6, RNASE1, CCDC22, PIK3R6, LTB4R, GRHPR, NAGPA, NINJ2, PPP1R14D, FBXO46, SEC14L1, ZSWIM3, HSPA2, ASF1A, RBM5, IFI35, STX12, TNRC18, MRPS17, ABCA3,
DEFB116, UBE2L6, SLC4A11, CUL1, ARF3, SYT16, RIPOR1, SEC13, LYRM2, ACSM3, BAZ1A, SMPD1, PRKACB, CAMSAP2, KIAA0319, CA4, AKR1C4, CNOT10, CA8, MAP9, BTBD9, FAM135A, GMPPA, SLC36A2, ELOVL4,
CERS1, EFNA5, SEC24C, RILPL2, PTGS2, KLHL30, MAK16, DNAJB13, DNAJB12, SLC16A2, WDR83, LRRC41, CSRNP3, EDEM2, TAOK1, AGO3, SOX30, MYL2, ID2, CD7, OSER1, LCLAT1, BCL2L14, VCPIP1, GOPC,
PDIA6, UQCRQ, TLE5, DEUP1, KDM3A, PAK4, JAGN1, FHIP2B, KIFAP3, CXXC5, KLHDC1, MLYCD, DDHD1, TUT7, RXRB, FH, TNNC1, SMPD4, LNPK, ESM1, BMX, OPCML, GATAD2B, SIL1, LRWD1,
AGPAT1, CD300LD, VPS37A, ALX1, CLOCK, DUOX1, PSMC2, CD200R1L, CDK8, RING1, RRP9, CYB5D1, KCNH3, TRIAP1, HOXA7, ZFC3H1, SAP30BP, DEF6, CLRN1, TFPT, CKAP5, CCNT2, LPP, USP7, LPAR6,
GPAM, FUCA1, SLC2A3, TTC13, MRPS18C, MSRB1, MYD88, NOL4, MRPL40, ARL13B, TRIM38, PTPN5, MAN2A1, EMC4, ATF7IP2, RPP25, LIN54, FBN2, EDEM3, ALDH6A1, FUT9, NLN, LRRC8B, ZNF280D, HSPA9,
SYN1, PCSK5, SEPTIN1, STXBP6, SIK2, EIPR1, DCTPP1, GTF2A1L, UBTF, AKIRIN1, NUDT16L1, HOXD12, GLCCI1, PPP1R35, BCDIN3D, GPR33, DPP8, CNOT4, SPIN1, BANP, TMEM151A, MAN1B1, QTMAN, DRD3, RTL6,
PTPRK, ZNF613, RNASEH1, ACRV1, FGF6, DAB2, INPP5D, IL12B, TADA1, SH3BP2, IFRD1, WHR1, IL1RAPL1, GATB, SEC61A1, HHIPL1, POLR3H, AP1S3, GATA2, ROMO1, GCK, TLX3, CNKSR1, KHSRP, BRD7,
CCDC59, KBTBD12, PPAT, TTC21B, ALKBH2, ZDHHC16, PPP2CA, LRRC2, CA11, MYO1B, TUSC1, KDM4B, DLX3, PKN1, ECHDC1, NCAPG, RUNDC1, TTC38, HCFC2, USP51, KRT12, EVX1, ABCB6, OVGP1, TRAPPC6A,
TAS1R1, AK1, REPS2, LOC101929327, TES, OCIAD2, FOXS1, RPL13, ACAD10, ANPEP, PRPF19, SPSB3, NSD1, MCL1, RRP7A, OLFM2, GORAB, EDN2, GSC2, CCKAR, ST8SIA2, PCNX3, TMEM234, XIAP, DSN1,
LRRC73, CEBPD, IBSP, TTYH1, KCNS2, TET3, IP6K1, DYRK1A, GRIA4, RNF38, SDC3, PLA2G2E, UBTD2, TMEM45B, SRPX2, DLX4, PLEKHO2, RTN4RL1, DLAT, USP44, PAPOLB, CBFA2T2, C1QTNF12, GSTO2, MRPS16,
SLC4A10, PRRG3, TUBG2, TTPAL, LAS1L, PGK2, SVBP, NAIF1, PKHD1, RRAGD, DUOXA2, CDCA2, DUS2, ZNF692, ARFGAP2, RPL21, KPNB1, MGAT2, LHX2, TCF20, SMAD3, MSC, STK25, NCOA1, MELK,
LECT2, NHERF4, PHTF1, PCGF2, ATOH8, URI1, IL23A, ARPP19, WDR82, CTRB2, USP13, KRT35, PRKD1, PPIB, MTX1, TNFRSF13B, DDX46, CD3G, DHRS7B, RBM8A, GPR18, SPATA2, SYTL2, CD40, EDC4,
MTERF2, CD1D, CABIN1, QRICH1, NDUFA8, FIZ1, ZNF597, SNRNP48, ELOA, NOCT, CAV2, PDP1, SLC25A20, SPAG8, LARS1, GDNF, CALHM6, INAVA, MUC20, SORL1, GBP4, ADGRE5, ETF1, PPFIA2, FGD1,
PRICKLE1, SLC9A5, TEX26, NME6, ZNF668, SF3B3, CUEDC1, NDRG3, SEPTIN6, BCR, MRPL58, DPH1, SRARP, NUDT5, GCA, EXOC4, SOWAHA, NECTIN3, NUDT9, RUVBL2, SDHC, UPK2, TBX4, TTC9, IMP4,
HOXB4, KPNA3, CDKN2AIP, NAA35, RAB11B, OLFML3, ACBD5, ARHGAP9, BRF1, FSCN1, ABTB2, YPEL2, SPAG5, ACOT9, GHRL, DESI2, IFTAP, LRRK1, SEC11A, TRAM1L1, HILPDA, IRF2BP1, LOXL2, ARFRP1, RASA3,
ZC3H18, GAS1, SELENOK, AMMECR1L, ARL4D, C2CD4A, B3GALNT2, IL10RB, JUNB, KIF16B, ZNF790, RADX, ATG9A, NUP188, PIK3C3, OCSTAMP, ANXA11, ADAT1, DPY19L3, FHIP1B, SRSF6, OIP5, PRR9, CCDC87, POF1B,
ASGR2, SFTPD, RPS2, DIPK2A, SMARCA4, POFUT3, KLHL31, STK38, RFC5, GPAT2, PCLO, TADA3, DIABLO, ACAP1, TRIM31, USP30, ACTR2, DUSP7, IRS2, ABHD16A, PANK1, LOC728763, PAIP1, KCNJ6, VPS13A,
PIGG, CSMD1, PALMD, RASAL2, MRTFA, NKAP, ANKRD44, EGR1, P3H2, EPN2, PAFAH1B1, LRRC57, PGS1, NR2F1, NLRP3, ZNF426, ZDHHC7, STAG3, STXBP2, GGT6, TMEM216, KLF5, RPS6KB2, STAT4, PILRB,
RASSF10, TLNRD1, TMEM106B, AP3M2, GPC6, SLC30A10, DYDC1, LZIC, SHC2, PGBD5, KDM7A, ACER3, NTM, OAS3, TLCD3A, RBM15B, RPA3, PHACTR1, IPO5, ITK, THOC3, MTMR12, EPOP, HNF1B, LIPF,
C10orf90, TRIB1, CACNA1D, PSMB4, NECTIN1, SMPDL3B, STRIP1, RNF145, SKA1, UNC45A, AGAP2, CLMP, PDE6B, FAM171B, CFAP276, DYRK2, ZKSCAN3, CCN1, CFB, TBXA2R, ATP12A, C2orf76, PER2, PINX1, WRAP73,
ASPNAT, KPNA6, DUSP18, SELENOW, TFAM, FEZF2, TMEM196, FBXO45, ELAPOR1, ZEB2, RNF114, ZFAND1, PAK5, ARHGEF25, ETV2, NWD2, HSPB7, SNX9, GIPR, PTER, INPP4A, MPZ, ZNF202, RBM22, IL18,
MAN1C1, KCNB1, PHF1, RAPGEF2, PDZRN3, AP4E1, TMEM232, OVOS2P, MIDN, TRDMT1, CAMK1G, TOPORS, ENSA, TNFRSF18, MED14, ATXN2, PRF1, MAP4K1, MCFD2, INHBA, ARHGAP45, SMURF2, ARHGEF39, SMARCC1, CYLD,
ABHD2, PIERCE1, SLC27A3, RPUSD1, TIMMDC1, TXLNB, PITPNM2, PNPLA1, SMOX, CDC42SE1, RGL3, NPNT, SYNPO2L, OR13D1, SH3GL2, BPIFB2, WDR64, MAD2L1BP, CAMKK2, SLX4, THPO, RFLNB, ADORA2B, SLC22A6, EXD2,
TSSK1B, RGS13, KCTD2, CXCR6, TRIM3, TTC8, MAP3K11, EXTL2, RCOR1, TSC22D1, TMEM109, PDCL3, JPH1, STAM, CATSPER2, CD8A, CHD3, ASAP2, ATG3, CTXN1, DCAF12, SCMH1, RAC1, RPF1, IKZF5,
IPO13, GARRE1, CEP126, VPS26C, RARRES1, GBP6, RSBN1, CCNY, B3GNT4, PTTG1IP, CLPS, MST1R, ZBTB18, RELA, KIAA1549L, POFUT4, ZNF664, PARP16, PSME3IP1, OXSM, STARD3, SGK2, RASGEF1A, TBC1D10A, TESPA1,
RHOT2, ICAM2, PSMG3, TAB2, POP7, SNRNP200, BOD1L1, RITA1, TTYH3, RASL11B, CACNG3, CDK5RAP2, MMGT1, NMT1, INSM1, PADI6, TMED7, PPM1L, BKGD, CSNK1G1, PPP3CC, SMAD9, EGFR, HACD2, PIN4,
FBLN5, IFNAR1, SPEF2, STX5, AVIL, MAD2L2, ROBO3, TMEM68, FMR1, PCCB, MPIG6B, TSNAX, CYP4F8, CLK4, FADD, CLIP2, C9orf152, TTC23, PCSK1, SMCO2, KIF24, SPRN, TRIM9, HOXD10, FGF20,
SPPL2C, KLHL42, BORCS7, ACTN1, AIMP1, SPATS2L, CSGALNACT1, SLTM, DOP1B, FOXG1, BLM, ACTA1, TFRC, PLPPR4, MAT2B, C1QTNF2, SENP1, TRAPPC11, KIF26A, STAP1, MRPL35, BRIP1, SULT1B1, DMBT1, CDK19,
ABCE1, BCL9, CDK5, CPT1B, HSPH1, GLT8D2, MYCBP, LRRC26, ZGPAT, MIMS2, TEX30, EXT2, LIMD2, IL40, RLN3, MACROD2, ANKRD34A, STIM2, HYOU1, ARID3B, LRG1, PLA2G4B, PRP4K, IKZF2, SLC30A3,
LRRC39, LDB2, CCAR2, SLK, EXTL1, ZBTB16, CCBE1, NDRG4, EIF2AK3, VGLL4, PDE6D, STAR, COX14, COXFA4L3, EFNB1, HSPB6, BCL2L2, NEURL3, FMC1, PRAG1, CDCP2, UQCC2, ETV5, GADD45A, CXCL17,
RNF212, NSD3, SYT17, ZNF146, ESYT3, RPL19, MAP3K2, CCL21, GLIPR1L2, SRPX, DHX32, ARMH1, CCL20, TBX3, PIM1, AKT1S1, C17orf58, SEC31A, CHRM4, MDGA1, UVRAG, MIEF1, CETN1, NSG2, POGLUT1,
MAMDC2, MINDY3, PRKCG, CCDC92, C11orf52, GDPD4, TM9SF1, ATG13, TRIM54, UBL3, MRPL38, HAUS2, CTDNEP1, PDE3A, PTGIS, ING1, CAMK2A, LIFR, SLAMF6, CNKSR2, SATB2, PIGX, SVIL, SUGT1, ACP3,
PADI4, LANCL2, LIN7B, AP2A2, PIERCE2, CA5A, LGI1, LRP12, IPO9, CNPY4, KDM2A, TRAPPC14, CYP46A1, HPS1, CDX1, POLI, GLMN, DUSP9, METTL9, TACC3, LY6D, TMEM17, C16orf46, MN1, SLC28A1,
ECHDC2, MYF6, LIMCH1, MYSM1, DERL2, SPRY2, PIGC, PTN, H2AC4, MRPL21, TREM2, NSMF, MRPL11, SLC35B3, PDCD2L, TIMM17B, PI15, SNX15, TSPAN11, TESK1, FOS, RAMP1, PAQR3, TIPARP, FXYD7,
LALBA, ATF7IP, MAGT1, TRPC6, KLHL6, PCDHA6, HPGD, PPEF2, PCDHGA12, HCAR1, HSPG2, CTNNA2, TAF2, RCAN1, SKIC8, CHST15, TSPAN14, RPL22, ZRANB1, CPSF7, CHAC2

Low expression (205):
WFDC8, ICAM1, BNIPL, ARL2, SLC31A1, ANKRD17, LYPD3, C6orf136, CDC25C, ARHGEF16, SPR, SMPDL3A, ASB15, ARHGEF10, KCNH8, HGD, FAM120A, PLEKHG1, SMAD5, CATSPER3, PBX3, DBX1, SVOPL, CKAP2, ADCY10,
MVK, GNS, ZDHHC11, DYNC1I1, GC, COP1, ZCCHC4, TMEM65, C6orf118, TMPRSS12, LDHD, DLK1, FHL5, CHERP, EIF4G2, GORASP1, HEATR5B, RTKN, BIVM, SLC8A3, ATP1A2, TSPAN13, MMRN2, KLHL5, ATP6V0E2,
EMP1, KLHL36, FA2H, NPR2, CRYAB, BLTP1, LRP11, NLRC5, VPS35L, MOG, RAB9A, RAP1GAP, ABHD3, CA14, PROSER1, PAG1, KEL, RSBN1L, CLEC1B, NDUFB8, INO80C, INPP4B, BAZ2A, INPP5B, RYR3,
PGM1, ARHGAP6, KLHL7, STX18, SERPINB12, ZBTB20, IL21, PUF60, FOXF1, SLC28A3, KLHDC2, MYO15A, GBX1, NDUFV1, COL16A1, NR1H4, NPC1, CHID1, GOT1L1, IL6, FBXL21P, CMTM7, B4GALT4, PAK2, HP1BP3,
AVP, LBX1, EIF3A, CHCHD10, UTP6, C19orf81, ERBIN, EVA1B, SOS2, GOLGA7, WNT7A, MGRN1, CDX2, ITGB2, GFRA1, PPP1R13B, TRABD, DCTN2, PRPS2, AURKAIP1, IL13RA2, DOCK9, GNL3L, BCL3, GOT2,
RPL28, UMPS, NSF, MCF2, PDXK, BNC1, NYX, LYZL1, SPON1, GSPT2, C1S, TSPO2, PARD3, ATOH1, COPE, CELF4, FAM221A, ECSIT, DQX1, RNF183, SND1, AGER, ATP8B2, RPL23, AWAT1,
RPL4, HAGHL, ME1, ARL1, CCDC6, FASTK, DMAC2, HSD3B7, ZMAT2, NBAS, TSLP, GABRB1, SLC6A11, CCT4, CD55, ZNF280C, ADPRH, SLC35G2, CMTM5, ZUP1, KBTBD11, MCM2, DNTT, GTF3C1, SLC49A4,
ANO4, ACHE, SERPINI2, LRRC18, PHC3, HDHD2, BAZ1B, EIF4EBP3, SLCO3A1, DNAJC18, MVP, SQSTM1, ISYNA1, PSMB5, PCYT1A, PCF11, BRCA1, TAF6, CABLES2, DCAF11, PSMB11, CDK18, LAMTOR1, CTNNBIP1, HABP4,
DNAJC17, RPL12, SDAD1, SYK, PCSK6

Gene set: Posterior parietal association areas, layer 1
